microRNA set: BTBD2
Species: Homo sapiens
Database: miEAA, miRTarBase mature

microRNAs (7):
- hsa-miR-32-5p
- hsa-miR-335-5p
- hsa-miR-218-5p
- hsa-miR-33a-5p
- hsa-miR-324-5p
- hsa-miR-20a-5p
- hsa-miR-16-5p
